glycerol metabolic process
Xenopus tropicalis, Gene Ontology annotations

The chemical reactions and pathways involving glycerol, 1,2,3-propanetriol, a sweet, hygroscopic, viscous liquid, widely distributed in nature as a constituent of many lipids.

Identifier: GO:0006071
Synonyms: glycerol metabolism
Parent terms: is a carbohydrate metabolic process; is a polyol metabolic process
Child terms with annotated genes: glycerol biosynthetic process (3); glycerol catabolic process (3)
Aspect: biological process
Evidence codes: IBA biological aspect of ancestor; IEA electronic annotation

Genes annotated directly (3):
- gk (glycerol kinase): involved in, IBA
- tkfc (triokinase/FMN cyclase): acts upstream of or within, IEA
- gk5 (glycerol kinase 5): involved in, IBA

Further genes annotated to more specific terms (4):
tpi1, pck2, pck1, pgp
